reticulocytosis
Rattus norvegicus, Rat Genome Database, Mammalian Phenotype annotations

an increase in the number of circulating reticulocytes, which is normally less than 1 per cent of the total number of red blood cells

Identifier: MP:0002640
Synonyms: elevated reticulocyte number; increased immature erythrocyte number; increased reticulocyte number
Parent terms: is a abnormal reticulocyte cell number; is a increased myeloid cell number

Genes whose perturbation gives this phenotype (2):
- Ugt1a1 (UDP glucuronosyltransferase family 1 member A1): PMID:20323028
- Cd59b (CD59b molecule): PMID:28212662
